# Breast_Troester06_81genes_up_sham_HME-CC

Organism: Homo sapiens
Source: GeneSigDB
Tissue: Breast
Study organism: Human
Platform: Agilent_Human1A
Source paper: PMID 17150101, TableS1a1

81 positive significant genes in sham-treated HME-CC cells removed AGI_HUM1_OLIGO from probe id column  splitted right column into Description and GeneBank/RefSeq Id

Genes (71):
ARHGAP29, ASPM, AURKA, BIRC5, BUB1, CADM3, CAPN11, CCBE1, CCNB1, CCNB2, CDC25B, CDC25C, CDCA5, CDK1, CENPF, CENPH, CENPK, CENPN, CEP55, CKAP2, CKS2, COL12A1, COL4A2, CXCL1, DEPDC1,
DLC1, DLGAP5, DNAJC9, FBN2, FIRRM, FZD2, GCNT1, HMGB2, KIF20B, KIF23, KIF2C, KPNA2, LOX, MAD2L1, MELK, MIS18A, MKI67, NCAPG, NDC1, NDC80, NUF2, NUP155, POLQ, PRC1, PTTG1,
PTTG2, QSOX1, RACGAP1, RFC4, RP11-546D6.2, SIPA1, SMC2, SMC3, SOD2, SPAG5, SSRP1, STMN1, SULT1E1, TCERG1, TNPO1, TOP2A, TPX2, UBE2S, VRK1, WDR35, ZWINT
